microRNA set: phenol-containing compound metabolic process
Species: Homo sapiens
Database: miEAA, miRPathDB GO Biological process mature

microRNAs (3):
hsa-miR-205-5p hsa-miR-335-5p hsa-miR-153-3p
